GO term: embryonic digestive tract morphogenesis
Species: Bos taurus
Database: Gene Ontology annotations
Description: The process in which the anatomical structures of the digestive tract are generated and organized during embryonic development. The digestive tract is the anatomical structure through which food passes and is processed.
Identifier: GO:0048557
Parent terms: is a embryonic organ morphogenesis; part of digestive tract morphogenesis; part of embryonic digestive tract development
Child terms with annotated genes: embryonic ectodermal digestive tract morphogenesis (1)
Aspect: biological process
Evidence codes: IEA electronic annotation; ISS sequence or structural similarity

Genes annotated directly (5):
- FOXF1 (forkhead box F1): involved in, IEA
- ID2 (inhibitor of DNA binding 2): involved in, ISS; IEA
- NIPBL (NIPBL cohesin loading factor): involved in, IEA
- SIX2 (SIX homeobox 2): involved in, IEA
- TCF21 (transcription factor 21): involved in, ISS
